# epaxial myotome region

Organism: Danio rerio
Source: Alliance of Genome Resources curated wild-type expression
Aspect: zebrafish anatomy

Genes expressed here (6):
- sema3aa (sema domain, immunoglobulin domain (Ig), short basic domain, secreted, (semaphorin) 3Aa): (Pharyngula:Prim-5, RNA in situ) PMID:10386838; (Pharyngula:Prim-25, RNA in situ) PMID:10386838
- lbx2 (ladybird homeobox 2): (Pharyngula:Prim-5, RNA in situ) PMID:19216761
- jam2a (junctional adhesion molecule 2a): (Hatching:Long-pec, RNA in situ) PMID:22815827
- jam3b (junctional adhesion molecule 3b): (Hatching:Long-pec, RNA in situ) PMID:22815827
- aspolin: (Pharyngula:Prim-5, immunohistochemistry) PMID:20878432
- myf5 (myogenic factor 5): (Hatching:Long-pec, RNA in situ) PMID:17007832

Identifier: ZFA:0001084
Synonyms: epaxial myotome regions
Parent terms: is a anatomical entity; is a muscle; part of myotome
